GO term: histone H2B conserved C-terminal lysine deubiquitinase activity
Species: Candida tropicalis MYA-3404
Database: Gene Ontology annotations
Description: A histone deubiquitinase that cleaves ubiquitin from the conserved C-terminal lysine residue of a histone H2B protein to which it is conjugated. The conserved lysine residue is K119 in fission yeast, K123 in budding yeast, and K120 in mammals.
Identifier: GO:0140935
Parent terms: is a histone H2B deubiquitinase activity
Aspect: molecular function
Evidence codes: IEA electronic annotation

Genes annotated directly (1):
- CTRG_02089 (ubiquitin-specific protease): enables, IEA
